Organism: Homo sapiens
Source: Harmonizome dataset DisGeNET Gene-Disease Associations
Set type: disease
Association: gene-disease associations curated from genetic association studies
Measurement: genetic association by data aggregation from genome-wide association and other genetic association studies

Genes (1101):
RHOA, MAP4K4, RASSF10, CREB1, PPM1D, CTCFL, GPBAR1, ZNF208, FOXO1, RHBDF2, UGT2B4, DAP, CCN5, CALR, ERBB4, ALB, SMAD5, SOX9, KCNH8, MT3, TCF21, ELANE, RB1, TLR4, CDC42,
SLC11A1, CA9, FARP2, VASH1, AIMP2, TAGLN, CD274, RAP1A, TFF2, CRISP1, SLC44A2, FERMT2, PCLAF, THSD1, ARTN, CCL15, NAT2, STMN1, VTCN1, GRAP2, HSP90AA1, IL11, TM7SF2, IFNB1, PHGDH,
RECK, ING3, SKP2, ERCC5, POU5F1, MSLN, SAFB, PSG2, RNF6, ACVR2B, AGER, RRBP1, BNIP3, SLC22A17, CCND1, BSG, ZFP82, ARL6IP5, PDPK1, CCK, GRHL2, RACK1, IL32, OTUD4, ANGPTL2,
VSIG1, SLC44A1, RBBP6, PSMD9, OIP5, CAV2, REG1A, PARP2, PIK3CG, DACT2, TGFBR1, SEL1L, PECAM1, ABL1, UBE2L6, PTCH1, MUC4, HMGB1, GSK3B, MMP2, ELK1, IL1B, DNMT1, EIF4EBP1, MTA1,
APEX1, PDGFRB, HDAC1, AKAP8, GNAS, PIK3CD, YAP1, CT47A8, CST3, CT47A3, GLI2, CDKN2B, H2AX, RELB, PDE4A, PDIK1L, FAT4, GEMIN4, CRNN, ARG1, ZBTB20, DAPK1, MTHFR, VRK1, HPGD,
CTSB, BMI1, CDH3, SPHK1, KRT1, RPL17, SPINK7, CT47A4, RPL17-C18orf32, HGF, HLA-A, UBE2E2, DLEC1, NKX2-8, RGS22, IGF2, LIMD1, THY1, GOLPH3, PSMB9, MXI1, EZH2, HPSE, SBNO2, SRC,
PSMD10, ENG, TGFB1, RIPK3, PRKCB, EGF, PAG1, DDX5, SULT1A1, KRT7, TRIM37, MARCHF8, CDX2, FFAR4, DSC2, DEGS1, SLCO6A1, AXIN1, MAP3K11, PDK1, MIB1, IL1R2, PON3, ERCC3, TMED7,
TENM2, ERBB2, PIK3CB, GSTT1, LLGL1, STOM, CDC20, SMAD7, AXIN2, TERF1, IL12A, PURA, XAF1, SOX17, SCGB3A1, ATN1, GAS6, ABCC10, MLLT11, FOXA3, CHDH, NGF, QRSL1, STK11, G3BP1,
SLC35A2, ACYP2, LATS2, CEBPB, KLF4, FOXC2, SALL2, PARP1, GPR39, IL10, SCEL, MAPK1, EEF1D, TFF1, CASP8, EGR1, TMSB4X, ST7, ITGA6, TFPI2, IFNGR1, CXCL11, TBX5, CYP2A6, DPYD,
TSLP, CUL7, CT47A7, RELA, POLR1H, TSPAN7, BAGE4, ODC1, SNCA, TRAF6, RARRES2, FAP, FBXL19, CD3E, WNK1, CASK, TLR7, BMAL1, RNF19A, HNRNPD, SPA17, AKR1C3, JUND, TFF3, AXL,
SMUG1, PRKCA, IL37, TMEM8B, GJB2, LOX, LMX1B, WNT10B, MLH1, IL9, S100A4, UNG, CCDC54, HLA-B, PKM, DSG1, SOX4, MAGED1, GADD45B, PAK4, AVP, TRIM44, TGFA, BRCA2, CXCL1,
APC, CD80, ANGPT1, MAPK8, MAGED4, LAPTM4B, XPC, RPN2, MT-CYB, DACT3, WNT10A, HLA-DQA1, IL5, PAWR, NDUFA13, F11R, SCO2, CDK14, ANO1, GRP, EP300, PRRT2, CT47A1, FBXO31, PCNA,
FOXM1, TMPO, ABCG2, FZD7, SPINK5, HOXD13, HDAC9, FAM3B, HOXA13, SSR1, LOXL2, CXCL8, CCNB1, TLR9, CD59, STC2, LEF1, MAD2L1, FASLG, TM4SF1, RPL34, DNALI1, HOOK2, CXCL12, ECRG4,
ZHX2, CSF3, XK, EFNB2, HLA-G, CXCR2, DNMT3B, NRDC, ACTB, SERPINE1, VCP, IL17D, HMGA2, HPGDS, FGFR1, VHL, FGF3, ARFRP1, ERCC2, CCL11, GATA3, PDX1, MMP13, ZBTB17, TMPRSS4,
PRKAB1, CDCP1, MMP10, RAPGEF3, CT47A11, TRH, AHSA1, RIOX2, VEGFC, ABCE1, CT47A12, FLT1, RBL2, GORASP1, DOCK11, STC1, FSD1, BHLHE40, PROX1, CTHRC1, TMEM176A, FOXA1, TIPE2, CTAG1A, MACC1,
IL2, RBM4, CYP2E1, ACP6, CD160, KDR, TUBB3, FOXK1, FAS, SNAI1, NXF1, MMP9, HMOX1, GSN, ETV1, DDIT3, DACT1, TPM2, GSTM1, WNT1, AKR1A1, INTS2, DACH1, MDC1, KLF17,
BMP4, FOXC1, PCGF2, KCNH4, LRRC8A, WIF1, KAT2B, RBP2, PRRX1, RBM3, NDRG2, OGG1, PDPN, PGD, CT47A6, CDK4, KRAS, EYA4, CTSL, CHST15, CKS2, TSPAN31, ANKRD36B, NAT10, FGF13,
TERT, POU2F1, RSRC2, BECN1, UMOD, PDCD6, SAT1, RAD9A, PIK3CA, CAV1, PSMB8, PRDX1, MYC, AR, RNF2, CD63, ICAM2, MYDGF, IL3, OPN1LW, CTNNA2, ABCA4, SMARCA4, FOXQ1, HDGF,
CXCR4, CTAG1B, CHRNA3, PLCL1, SLC52A1, ACE, UVRAG, PDCD1, GNA12, UBR5, PEA15, GRN, ABCC1, ENAH, IGFBP3, WLS, MDM2, MAML1, TMSB10, RAD51, URI1, PCBP4, CCL21, XRCC3, TIMP2,
OR2AG1, ORAI1, EZR, NR1H2, IGFBP5, MPO, ZEB2, KRT20, RPA1, BHLHE41, LIAT1, CUL2, MSH3, ZNF654, JUNB, PROM1, FPR1, BCL10, PSMD4, DSG3, CALCR, COMMD3-BMI1, NOG, SNCG, CCL1,
BIRC5, DKK1, EIF4E, SEC14L2, ZFTRAF1, GJA1, CASP10, DCLK1, MAL, TNFRSF6B, MAP2K3, NAA25, TPX2, TUSC2, IL12RB1, BAX, FERMT1, ADAM12, RASSF1, RRAD, SAGE1, ABCC2, ZC3H12A, TSPAN18, BAG1,
CCN1, MAGEA6, PTTG1IP, ZMYND10, SNAI2, PPARG, SERPINB4, EIF2AK2, WDR20, FGF2, POSTN, ICAM3, RUNX3, AKT1, MGMT, EIF2AK1, PTK2, RACGAP1, IL15, NQO2, SIRT1, JAK1, CNR1, MFN1, ACVR1,
F2RL3, ETS1, ACSS2, COL11A2, XIAP, NES, JMJD1C, XRCC4, EPCAM, SIX1, BAGE3, SSX2B, HP, IL12B, EPHB4, USP4, DFFA, VDR, ERCC4, TNFSF10, CD24, EPHA3, MARCHF5, ACTA2, NRP1,
SPRR3, TGFBR2, HDAC6, MTDH, MAP2K7, SLC3A2, BCL2, NR1I2, HSPH1, HAVCR2, TOP1, PEBP1, POLI, GLI1, RASSF2, CYLD, MUC1, S100A9, ISG15, ATP6V0C, PIAS2, DIABLO, CD69, MET, DNM1L,
MSH2, CRMP1, PBX1, SOX6, IL1RN, SLC52A2, DPP4, MRPL28, RIPK1, JAK2, NPAS2, MMP3, CDK2, SLC12A9, MMP7, SIGLEC1, PSAT1, CDC34, BAG3, XRCC1, ADH1B, GOLM1, MT2A, RPL15, TP53,
C1GALT1, TGFBI, PCDH10, TAP2, SIRT6, MAP2K1, ICAM1, TP73, NXT1, STK31, ZNF331, GNL3, UBE2S, SPATA2, TMPRSS11A, CRK, MTHFD1, GSR, SBNO1, PSMD14, NFE2L2, BANF1, KRT19, SMAD4, PIN1,
ALCAM, GML, ZNF667, RARA, F3, LZTS1, NHSL3, VIM, TP63, CASP1, ARHGAP24, ESR1, NF2, PRMT5, TMED7-TICAM2, FASN, POLB, PLAU, S100A14, CXCL2, CFTR, HDAC3, RPS6KB1, ADH1C, EPHB2,
ABO, PDHA1, CD38, PLCE1, MARCKSL1, HAT1, CDC25B, TPM1, LIN28A, GPRC5A, HSPB3, RAC3, CT47A9, HIF1A, PDCD1LG2, TNFRSF14, DERL2, IL15RA, AURKA, MT-ND4, TXNIP, IRF2, TICAM2, CCN4, PTK7,
PTEN, SOAT1, PXN, FGF12, JTB, ERBIN, TRPC6, CEACAM7, KRT10, ALOX15, DCC, EBI3, RAB40B, MT1E, NT5C3A, FLT4, GDF11, LRATD2, PDCD4, TCF7L2, CDH13, EVPL, MCM7, MAP3K7, HLA-DOA,
RIT1, CKS1B, LTB4R, PER2, CDKN1C, IL17A, CDK6, ALDH1A1, ASCC1, TWIST1, F2RL1, ST8SIA4, RBX1, ACKR3, NKD2, TDO2, SLC7A5, APC2, LY6K, CUL4A, NLRP1, IVL, CCHCR1, UCP1, PLK1,
MARCHF1, OTUB1, ZFHX3, TIMP1, CSTA, EPHX1, MT-CO2, FUS, EIF4A3, SKIL, IGFBP1, DCTN6, TSC1, MAPK14, CHD1L, NANOG, PRM3, JUN, CT47A10, MAP3K14, ATAD1, ABCB5, DNAJB6, MMRN1, HTRA1,
ALDH2, FHIT, MKI67, PRKAA1, FGFR4, MAPKAPK2, FSCN1, SLC6A8, POLDIP2, CXADR, RELN, CYP1B1, POTEG, TNF, CLOCK, AQP4, CCRL2, POR, CHEK2, TAP1, HSPB2, FSD1L, RAC1, KLF6, POU5F1B,
HOXA1, SSX2, CKAP4, SHMT2, GSTM2, TNFRSF10B, ACCS, RRAS2, IL18, CTTN, G6PD, IL24, SOX2, SMARCA2, SUB1, ADAMTS9, CYP1A1, FLNB, PAQR3, MMP1, SARNP, MANF, TCF4, RNF111, CLPTM1L,
CSF2, FGFR2, PLA2G2A, CTAG2, ZNRD2, MAPK7, DAB2, GADD45A, FSTL1, FRAT1, CSTB, MSR1, MPRIP, SYTL2, EMP1, FZD2, CXCL10, KRT16, YES1, GRB7, ANXA2, CCL20, TSPAN1, SLC52A3, PRDX5,
PAEP, BUB1B, IL13, HRAS, BDH2, DLL4, SLC22A1, CCNG2, CD34, USP28, FOSB, EMP3, MAGED4B, ANXA1, DHCR24, WRN, CTBP2, CDH1, TYMS, SATB1, FOXP3, CCL18, MSI1, AKT2, CDKN1A,
MTTP, AKAP12, PABPC1, F2R, CRYZ, MIA, MMP14, INHA, EEF1G, CREBBP, HSPG2, ALOX15B, DCN, TRAP1, ERCC1, PUF60, FOXF1, PRDM2, LCN2, PLG, TAC1, HOXA9, SMG1, FGFR3, TNIP1,
IFNG, ZEB1, GSTK1, GOSR1, TNFAIP3, SOD2, CYSLTR2, SLC39A6, MYD88, MAN2C1, AKR1B10, GSTM3, FOXA2, MTHFD1L, CLDN2, RARB, SERPINB3, GSTO1, BAGE, BAP1, NDRG1, PRKAA2, IL23R, CNMD, IGF1,
CT47A2, MAP2K6, MST1, NECTIN4, MAGEA3, COL6A3, PCYT1A, FBXO32, PAX2, FGF4, PTGS2, FASTK, CDC25A, XRCC5, S100A2, ABCB1, CYP24A1, GCH1, CSAG2, SPP1, IL7R, SLC1A5, TBC1D9, UGT1A1, TRIB1,
CDKN1B, USP7, BMP6, NRIP1, NAF1, RPE65, FBXW7, NOLC1, TRPM8, IDO1, LTBP4, CRISPLD2, CYP2C9, CDKN3, BCAP31, CIB1, NEIL1, MAGEA4, FEN1, GADD45G, LLGL2, CRP, MT-ND5, RXRA, CCR5,
WWOX, TIMM8A, INPP4A, PRKCI, PPL, TP53BP1, CCL2, MAPK3, PAH, IL27, ADAMTS16, LGALS3, PGF, TLE2, FEV, PIM1, ADAR, SYCE1L, PLA2G15, TMED5, BCL2L1, FOS, MFGE8, BCAS2, EGFR,
EPHA2, ADH4, CCN2, XRCC6, E2F1, TUSC3, CASP3, RERE, IL1A, PINX1, VEGFA, CBX8, RUNX2, STOML2, IGF1R, SETD2, FGF7, PEG10, CELF1, MCM5, TRAP, NANS, CEACAM5, KDM1A, PTPN6,
STAT1, LAMP3, MDK, LGMN, RAB3GAP1, CT47A5, FBLIM1, ERBB3, IST1, POLR2E, CCNE2, IFI27, HSPB1, CEACAM3, UGT1A8, ABCB6, HDAC4, SIX3, NQO1, MTOR, ATM, OSR1, BRCA1, CNTN1, HTATIP2,
TENM3, UBE2D3, PRDX2, LGALS9, TGM3, MTR, RAF1, THRB, FBXW11, RUNX1, CRCT1, BTG3, ING1, USO1, PTTG1, DLC1, SLC67A1, CSAG3, KLHL1, MLH3, CLDN4, TNFRSF11A, CDKN2A, CHFR, YY1,
ANXA7, NOTCH1, STAT3, SFN, SYT1, CTNNB1, PADI4, ARSA, TYMP, GSTP1, HLA-DRB1, UMPS, TTK, NR3C1, SUGP1, SINHCAF, KLK10, RAD23B, ITGB1, SLC39A5, ZNF395, USP26, UBE2K, TUG1, CHAF1A,
IL6

Set: Esophageal Carcinoma
Tumors or cancer of the ESOPHAGUS. (Experimental Factor Ontology, EFO_0002916)
Link: https://www.disgenet.org/browser/0/1/0/C0152018
